Transcription factor: GSC (goosecoid homeobox)
Species: Homo sapiens
Database: ChEA3 tissue library, hematopoietic
Content: genes co-expressed with the factor in samples of this tissue

Co-expressed genes (300):
CER1, GRP, ATP12A, KRT16P3, LEFTY1, NTS, MYL7, KRT16P1, KRT16P2, OR5H5P, IRS4, NLGN4X, GATA6, EPPIN-WFDC6, ARHGAP40, CRIPTO, NKX1-2, TUBB2B, ZIC3, OR7E101P, NES, RHOBTB3, RP11-359E7.3, PITX2, LEFTY2,
PRSS35, GJA1, COL5A2, SPRY4, DIO3, KB-1269D1.8, HSPB8, TBXT, SOX17, OLFM2, PCDHA12, TEAD1, CALCR, GAL, SALL1, SMAD6, MAP1B, BAMBI, PCDHA11, SLCO2A1, LGR5, MAGEB17, FTH1P2, COL26A1, TENM3,
RP5-1155K23.4, ADAMTS19, IGFBPL1, ZIC2, FZD7, HAS2, NUAK1, GRID2, CNTNAP2, FERMT2, TNC, CLDN6, MATN3, BMP2, EVX1, MEX3A, TBX3, SEPTIN10, CACNG7, SFRP2, GPC4, PFN2, WLS, RCOR2, AMOTL2,
SYT4, VANGL2, TEAD2, LHX1, PEG10, CH17-140K24.5, COL11A1, RPRM, DAB2IP, UNC5B, L1CAM, UCHL1, LYPD6, TBX2, HOXC5, SERTAD4, LIN28A, EOMES, NEFM, MSX2, NEFL, MACROH2A2, AC009014.3, DLG5, NRCAM,
ANK2, HOXC8, CRABP2, SP5, PDZD4, SIPA1L2, KIF5C, MARK1, PCDH18, HMX1, FBN2, GPR37, RGS5, HCN4, PRSS12, HOXD8, FBXL7, APLNR, CLVS2, CDH2, NKAIN1, FAM163B, HOXC4, TUB, RBFOX2,
MYCN, ANTXR1, SHISA3, L1TD1, FTH1P15, CCND1, MSANTD3-TMEFF1, PLXNA2, PALM3, FSCN1, SHC3, KIF1A, MYO1B, SNX7, RIMS4, DPYSL4, ELAVL4, PHOX2A, RP11-415I12.2, MARCHF11, CNTFR, DDR2, MAB21L2, TRABD2B, RP11-746P2.3,
PHYHIPL, GATA4, HRH3, SLC7A8, TCEAL7, TAGLN3, LIN28B, VAX2, HAND2, DDC, KRT8P37, SERPINH1, MAB21L1, DOK4, ENAH, CPLX2, BMP4, GAP43, FGF10, SYNPO2, STMN2, FAIM2, ST6GALNAC5, TLX2, INA,
DBN1, SCG2, PHF21B, PTN, HAND1, PCDH10, SYN2, SNAP91, TH, FSTL1, PRPH, NCS1, P3H2, PCDHB4, NR0B1, PLPPR5, DKK1, GREM1, ARMCX2, MAP2, CALD1, ZNF423, ART5, TRIM67, FAM167A,
GAL3ST3, SLC18A3, GPR50, VIP, CYP26A1, SLC6A15, ST8SIA2, TBX20, CAMSAP2, TWIST1, SCARF2, RASL11B, SMARCA1, PSKH2, PTMS, KITLG, ADAMTS9, PODXL, TFAP2B, RTL5, GPRC5B, ODAM, PCDHA8, IGSF9B, CYP4F27P,
KRT8, MCC, PCDHB6, EFS, IGFBP5, LPAR1, LRIG3, CDH24, CHST8, CBLN1, CHGA, PTPN21, HOXD9, KIF26B, EPB41L1, ANKRD1, FABP6, HOXD4, NACAD, NAV2, PCDHGC3, NSG2, CACNG4, MLLT11, AFDN,
CDK5R2, SRRM3, TAFA5, CDC42BPB, TPBGL, AC009336.19, EXT1, NMNAT2, APP, CCDC89, GNAO1, CD276, KIF21A, DPT, PDGFRB, CHRM2, CNTN2, UNC5C, EFNA2, CDH11, PHOX2B, RIMBP2, COL5A1, SLIT2, SERPINE2,
TUBB3, LUM, SDC2, SFRP1, FLRT3, SH3PXD2B, CEND1, CRMP1, POPDC3, FBN3, RAI2, SLITRK6, C14orf132, SCRT2, LURAP1L, SEZ6L2, PCDHA2, TRIO, CELF3, ADAM23, NCKAP1, RP11-834C11.12, SGCG, PTPRU, PCGF2
